GO Biological Process Annotations 2023
Organism: Homo sapiens
Source: Harmonizome
curated annotations of genes with biological processes

## rhodopsin mediated signaling pathway
The series of molecular signals generated as a consequence of excitation of rhodopsin by a photon and the events that convert the absorbed photons into a cellular response. (Gene Ontology, GO_0016056)
Genes: DMBT1, GRK1, RHO

## acetate ester biosynthetic process
The chemical reactions and pathways resulting in the formation of an acetate esteran acetate ester, any carboxylic ester where the carboxylic acid component is acetic acid. (Gene Ontology, GO_1900620)
Genes: CHAT, SLC44A4, SLC5A7

## mesonephric epithelium development
The process whose specific outcome is the progression of an epithelium in the mesonephros over time, from its formation to the mature structure. An epithelium is a tissue that covers the internal or external surfaces of an anatomical structure. (Gene Ontology, GO_0072163)
Genes: FGF1, PKD1, PKD2

## negative regulation of chromosome condensation
Genes: BAZ1B, SMARCA5

## neural plate axis specification
The pattern specification process in which the axes of the nervous system are established. (Gene Ontology, GO_0021997)
Genes: PTCH1

## pyrimidine ribonucleoside metabolic process
The chemical reactions and pathways involving any ribonucleoside, a nucleoside in which pyrimidine base is linked to a ribose (beta-D-ribofuranose) molecule. (Gene Ontology, GO_0046131)
Genes: UPP2

## cytotoxic T cell pyroptotic process
Genes: GZMA

## negative regulation of antibody-dependent cellular cytotoxicity
Genes: FCGR2B

## thiamine diphosphate metabolic process
The chemical reactions and pathways involving thiamine diphosphate, a derivative of thiamine (vitamin B1) which acts as a coenzyme in a range of processes including the Krebs cycle. (Gene Ontology, GO_0042357)
Genes: THTPA, TPK1

## primary sex determination, germ-line
The transmission of information about sexual status, from the initial general determination, to signals specific to the germ-line. (Gene Ontology, GO_0007542)
Genes: SOX9

## mesenchymal stem cell differentiation
Genes: CTNNB1, FZD1, WNT3

## glycolate catabolic process
The chemical reactions and pathways resulting in the breakdown of glycolate, the anion of hydroxyethanoic acid (glycolic acid). (Gene Ontology, GO_0046296)
Genes: HAO1

## flavonoid glucuronidation
The modification of a flavonoid by the conjugation of glucuronic acid. The resultant flavonoid glucuronosides are often much more water-soluble than the precursor. (Gene Ontology, GO_0052696)
Genes: UGT1A10, UGT1A6, UGT1A7, UGT1A8, UGT1A9

## cellular response to L-glutamate
Genes: FYN

## pyrimidine nucleoside biosynthetic process
The chemical reactions and pathways resulting in the formation of one of a family of organic molecules consisting of a pyrimidine base covalently bonded to a sugar ribose (a ribonucleoside) or deoxyribose (a deoxyribonucleoside). (Gene Ontology, GO_0046134)
Genes: TK1, UCKL1

## endocardial cell differentiation
The process in which a relatively unspecialized cell acquires the specialized structural and/or functional features of an endocardial cell. An endocardial cell is a specialized endothelial cell that makes up the endocardium portion of the heart. The endocardium is the innermost layer of tissue of the heart, and lines the heart chambers. (Gene Ontology, GO_0060956)
Genes: NOTCH1, NRG1, SMAD4, SOX17, SOX18

## regulation of cardioblast proliferation
Any process that modulates the frequency, rate or extent of cardioblast proliferation. A cardioblast is a cardiac precursor cell. It is a cell that has been committed to a cardiac fate, but will undergo more cell division rather than terminally differentiating. (Gene Ontology, GO_0003264)
Genes: HAND2, PIM1

## sneeze reflex
Genes: NMB, NMBR

## blood vessel endothelial cell delamination
Genes: TRPV4

## arginine catabolic process to ornithine
Genes: ARG1, ARG2

## L-cysteine catabolic process to taurine
Genes: CSAD

## forebrain astrocyte development
The process aimed at the progression of an astrocyte that resides in the forebrain, from initial commitment of the cell to its fate, to the fully functional differentiated cell. An astrocyte is the most abundant type of glial cell. Astrocytes provide support for neurons and regulate the environment in which they function. (Gene Ontology, GO_0021897)
Genes: NF1

## regulation of lipoprotein lipid oxidation
Any process that modulates the rate, frequency or extent of lipoprotein lipid oxidation. Lipoprotein lipid oxidation is the modification of a lipoprotein by oxidation of the lipid group. (Gene Ontology, GO_0060587)
Genes: APOD

## negative regulation of protein folding
Any process that stops, prevents or reduces the frequency, rate or extent of protein folding. (Gene Ontology, GO_1903333)
Genes: BAG5, PDCD5, PDCL3, SNRNP70

## cranial ganglion development
The process whose specific outcome is the progression of a cranial ganglion over time, from its formation to the mature structure. (Gene Ontology, GO_0061550)
Genes: SIX4

## lymph node development
The process whose specific outcome is the progression of lymph nodes over time, from their formation to the mature structure. A lymph node is a round, oval, or bean shaped structure localized in clusters along the lymphatic vessels, with a distinct internal structure including specialized vasculature and B- and T-zones for the activation of lymphocytes. (Gene Ontology, GO_0048535)
Genes: FADD, PDPN, RIPK3, TGFB1, TNFRSF11A

## regulation of male germ cell proliferation
Any process that modulates the frequency, rate or extent of male germ cell proliferation. (Gene Ontology, GO_2000254)
Genes: CIB1, RHBDD1

## reductive iron assimilation
Genes: CYBRD1

## pilomotor reflex
The reflex process in which the arrectores pilorum (hair follicle) muscles contract and cause the hair to stand erect. (Gene Ontology, GO_0097195)
Genes: HPN

## signal transduction downstream of smoothened
The series of molecular signals that are initiated by the transmembrane protein Smoothened. In the presence of a Hedgehog signaling molecule, the Patched protein no longer inhibits the activity of Smoothened, and Smoothened signals via the Hedgehog signaling complex to activate downstream components of the Hedgehog signaling pathway. (Gene Ontology, GO_0007227)
Genes: SHH, SMO, STK36

